Organism: Macaca mulatta
Source: Gene Ontology annotations
Aspect: cellular component
Evidence codes: IBA biological aspect of ancestor; IEA electronic annotation

Genes annotated directly (2):
- CCDC88C (coiled-coil domain containing 88C): is active in, IEA
- FBF1 (Fas binding factor 1): colocalizes with, IEA

Genes annotated directly: located in, IEA (11):
- CTNNB1 (catenin beta 1)
- ACTB (actin beta)
- CLDN19 (claudin 19)
- RHOA (ras homolog family member A)
- ACTG1 (actin gamma 1)
- PKN2 (protein kinase N2)
- CLDN3 (claudin 3)
- SAPCD2 (suppressor APC domain containing 2)
- NHERF4 (NHERF family PDZ scaffold protein 4)
- CGNL1 (cingulin like 1)
- CRB1 (crumbs cell polarity complex component 1)

Genes annotated directly: is active in, IBA | located in, IEA (5):
CCDC85C, CDH1, NECTIN2, NECTIN3, NECTIN1

Genes annotated directly: is active in, IBA (7):
AJM1, PARD3, PARD3B, SHROOM1, SHROOM2, SHROOM3, SHROOM4

Further genes annotated to more specific terms (108):
A0A5F7ZUN3, ACTN1, AMOT, AMOTL1, ANK3, APC, ARHGAP17, ARHGEF2, ASH1L, CAMSAP3, CARD14, CCND1, CDC45, CDH5, CDK4, CGN, CLDN1, CLDN10, CLDN11, CLDN12, CLDN14, CLDN15, CLDN16, CLDN18, CLDN20,
CLDN22, CLDN23, CLDN24, CLDN25, CLDN4, CLDN5, CLDN6, CLDN7, CLDN8, CLMP, CRB2, CRB3, CTNNA1, CXADR, CYTH1, CYTH3, DLG1, ECT2, EPCAM, ESAM, F11R, F6Z8S4, FRMD4A, FRMD4B, FRMPD2,
FZD5, IGSF5, ILDR1, ILDR2, JAM2, JAM3, JAML, KIFC3, LIN7A, LIN7B, LIN7C, LSR, MAGI1, MAGI2, MAGI3, MARVELD2, MARVELD3, MPDZ, MPP7, NPHP1, OCEL1, OCLN, PALS1, PARD6A, PARD6B,
PARD6G, PATJ, PDCD6IP, PLEKHA7, POF1B, POPDC1, POPDC2, POPDC3, PRKCZ, RAB13, RAP2B, RAP2C, RAPGEF2, RIGI, RPGRIP1L, SH3BP1, STRN, SYMPK, TBCD, TGFBR1, TJP1, TJP2, TJP3, TRAF4, UBN1,
USP53, VAPA, VASP, VCL, WNK3, WNK4, WWTR1, YAP1

GO term: apical junction complex
A functional unit located near the cell apex at the points of contact between epithelial cells, which in vertebrates is composed of the tight junction, the zonula adherens, and desmosomes and in some invertebrates, such as Drosophila, is composed of the subapical complex (SAC), the zonula adherens and the septate junction. Functions in the regulation of cell polarity, tissue integrity and intercellular adhesion and permeability.
Identifier: GO:0043296
Synonyms: apical cell junction complex; apical junction
Parent terms: is a cell-cell junction
Child terms with annotated genes: zonula adherens (7); bicellular tight junction (108); subapical complex (5)
